Organism: Macaca mulatta
Source: Gene Ontology annotations
Aspect: molecular function
Evidence codes: IBA biological aspect of ancestor; IEA electronic annotation

Genes annotated directly (2):
- GPBAR1: enables, IBA; IEA
- MRGPRX4 (MAS-related GPR, member X4): enables, IEA

GO term: G protein-coupled bile acid receptor activity
Combining with an extracellular bile acid and transmitting the signal across the membrane by activating an associated G-protein; promotes the exchange of GDP for GTP on the alpha subunit of a heterotrimeric G-protein complex.
Identifier: GO:0038182
Synonyms: G-protein coupled bile acid receptor activity
Parent terms: is a G protein-coupled receptor activity
